# Goldberg-Shprintzen syndrome

Organism: Danio rerio
Source: Alliance of Genome Resources disease annotations
Evidence codes: IEA electronic annotation; TAS traceable author statement

A syndrome characterized by intellectual disability, specific facial gestalt and Hirschsprung's disease and that has material basis in homozygous mutation in the KIAA1279 gene on chromosome 10q21.1.

Associated genes (1):
- kifbp (kinesin family binding protein): implicated via orthology, IEA based on KIFBP (Hsa), Kifbp (Mmu) | implicated, TAS (st23) PMID:18192286

Identifier: DOID:0060481
Synonyms: Goldberg-Shprintzen megacolon syndrome; GOSHS; KIFBP-related disorder
Parent terms: is a autosomal recessive disease; is a Hirschsprung's disease; is a syndrome; is a Craniofacial Abnormalities
